abnormal mammary gland development
Rattus norvegicus, Rat Genome Database, Mammalian Phenotype annotations

aberration in the differentiation of the mammary gland during early embryogenesis or during sexual maturity

Identifier: MP:0000628
Synonyms: abnormal breast development; abnormal Brustdruese development; abnormal glandula mammaria development; abnormal Lactiferous gland development; abnormal lactiferous gland development; abnormal Lobe of breast development
Parent terms: is a abnormal mammary gland morphology; is a abnormal gland development; is a abnormal skin adnexa development

Genes whose perturbation gives this phenotype (2):
- Esr1 (estrogen receptor 1): PMID:24506075
- Brca2 (BRCA2, DNA repair associated): PMID:16964288
